Organism: Homo sapiens
Source: miEAA, NPInter mature

microRNAs (73):
hsa-miR-105-3p, hsa-miR-638, hsa-miR-9-5p, hsa-miR-921, hsa-miR-130a-3p, hsa-miR-922, hsa-miR-146a-3p, hsa-miR-600, hsa-miR-194-5p, hsa-miR-487b-3p, hsa-miR-200c-3p, hsa-miR-4255, hsa-miR-144-3p, hsa-miR-138-2-3p, hsa-miR-380-3p, hsa-miR-299-3p, hsa-miR-1260a, hsa-miR-450b-3p, hsa-miR-411-3p, hsa-miR-576-3p, hsa-miR-4280, hsa-miR-181b-5p, hsa-miR-29b-2-5p, hsa-miR-4263, hsa-miR-1264,
hsa-miR-410-3p, hsa-miR-374b-3p, hsa-miR-337-3p, hsa-miR-769-3p, hsa-miR-29c-3p, hsa-miR-520f-3p, hsa-miR-124-3p, hsa-miR-103b, hsa-miR-181a-2-3p, hsa-miR-3163, hsa-miR-4262, hsa-miR-1226-3p, hsa-miR-491-3p, hsa-miR-181a-3p, hsa-miR-1260b, hsa-miR-324-3p, hsa-miR-543, hsa-miR-532-3p, hsa-miR-381-3p, hsa-miR-558, hsa-miR-448, hsa-miR-616-3p, hsa-miR-181d-5p, hsa-miR-675-3p, hsa-miR-373-3p,
hsa-miR-300, hsa-miR-23b-3p, hsa-miR-875-3p, hsa-miR-137-3p, hsa-miR-924, hsa-miR-640, hsa-miR-23c, hsa-miR-802, hsa-miR-23a-3p, hsa-miR-3144-3p, hsa-miR-302f, hsa-miR-3122, hsa-miR-130b-3p, hsa-miR-759, hsa-miR-206, hsa-miR-181c-3p, hsa-miR-1-3p, hsa-miR-29a-3p, hsa-miR-379-3p, hsa-miR-135b-5p, hsa-miR-127-3p, hsa-miR-586, hsa-miR-146b-3p

microRNA set: ELF2
